GO term: regulation of immune system process
Species: Homo sapiens
Database: Gene Ontology annotations
Description: Any process that modulates the frequency, rate, or extent of an immune system process.
Identifier: GO:0002682
Parent terms: is a regulation of biological process
Regulates: regulates immune system process
Child terms with annotated genes: regulation of antigen processing and presentation (22); regulation of tolerance induction (16); negative regulation of immune system process (519); positive regulation of immune system process (970); regulation of leukocyte migration (209); regulation of leukocyte activation (520); regulation of immune effector process (345); regulation of mature B cell apoptotic process (3); regulation of mast cell apoptotic process (1); regulation of neutrophil apoptotic process (5); regulation of immune response (1005); regulation of activation-induced cell death of T cells (3); regulation of activated T cell autonomous cell death (1); regulation of hemopoiesis (373)
Aspect: biological process
Further genes annotated only to more specific terms: 1516
Evidence codes: IBA biological aspect of ancestor; IEA electronic annotation; IMP mutant phenotype; ISS sequence or structural similarity

Genes annotated directly (2):
- GGT1 (gamma-glutamyltransferase 1): involved in, ISS; IBA
- SIAE (sialic acid acetylesterase): involved in, IMP PMID:20555325

Genes annotated directly: involved in, IBA (34):
BCL6, BCL6B, CD200R1, CD200R1L, CEACAM1, CEACAM20, CEACAM3, CEACAM4, CEACAM7, GGT2P, GGT3P, HIC2, PATZ1, PIP, PLAGL1, ZBTB1, ZBTB12, ZBTB14, ZBTB17, ZBTB2, ZBTB20, ZBTB25, ZBTB26, ZBTB32, ZBTB33,
ZBTB34, ZBTB35, ZBTB37, ZBTB39, ZBTB45, ZBTB49, ZBTB6, ZNF134, ZNF572

Genes annotated directly: involved in, IEA (15):
- TLR3 (toll like receptor 3)
- RAB7B (RAB7B, member RAS oncogene family)
- CD40LG (CD40 ligand)
- THY1 (Thy-1 cell surface antigen)
- BANK1 (B cell scaffold protein with ankyrin repeats 1)
- ISG15 (ISG15 ubiquitin like modifier)
- DNAJA3 (DnaJ heat shock protein family (Hsp40) member A3)
- DUSP10 (dual specificity phosphatase 10)
- ORM1 (orosomucoid 1)
- CASP8 (caspase 8)
- IL2RA (interleukin 2 receptor subunit alpha)
- ORM2 (orosomucoid 2)
- FCGR2B (Fc gamma receptor IIb)
- FCGR2C (Fc gamma receptor IIc (gene/pseudogene))
- ZNF683 (zinc finger protein 683)
